superficial stratum of LAP
Mus musculus, Enrichr library Allen Brain Atlas

Set type: genes expressed above or below the brain average in a brain structure
Resource: http://www.brain-map.org/

Up-regulated or higher (301):
Aasdh, Abca8b, Abcg2, Acot12, Acvr2a, Adcy6, Adgrl2, Agtr1a, Aipl1, Aire, Akirin1, Aldh18a1, Alkbh2, Angel2, Ankrd26, Antxr2, Apex1, Arsa, Ascl2, Astl, Atoh8, Auts2, Axl, Birc7, Bmp4,
Brd3, Brdt, C1ORF174, C4ORF17, C4ORF26, C9ORF85, Cables1, Cav1, Cav2, Cbl, Ccdc39, Ccdc54, Ccl4, Cd19, Cdhr1, Cebpa, Cenpb, Cep152, Cetn3, Chchd6, Chek1, Cldn9, Cmtm4, Cnga2, Cnga4,
Cnih3, Col4a1, Col7a1, Cox6b2, Cpa5, Crim1, Crisp2, Cyba, Cyp1a1, Cyp8b1, Dcaf5, Dcbld2, Derl1, Dhdh, Dhrs11, Dmc1, Dmwd, Dnajc16, Dr1, Dtymk, Dusp4, Dzip1l, Dzip3, E2f3, Ebna1bp2,
Efl1, Eif2b2, Eml6, Endou, Entpd1, Ephb4, Fam120c, Fam124a, Fance, Fcrl1, Ffar2, Fgf2, Filip1, Foxb1, Fsd2, Ftsj3, Fyco1, Gins3, Gipc1, Glce, Glis1, Gnat3, Gpr62, Gpr85, Grhl1,
Grpr, Gstk1, Gstm2, Gtf2h4, Hax1, Ppox, Hic1, Hinfp, Hint2, Hipk4, HIST1H2BI, Hmbs, Hnrnpul2, Hoxa7, Hoxc13, Hsd17b13, Hsd3b1, Hsh2d, Hspa1l, Dap, Igbp1, Irgc, Itga2b, Itga4, Itgb8,
Itih1, Kcnc4, Elk1, KIAA0020, Kif23, Klhl14, Kng1, Lars2, Lima1, Lime1, Lipn, Lmo7, LOC100130301, Lrrc42, Lsm12, Luzp2, Ly96, Lypd1, Mapk7, Marcksl1, Mdc1, Mdp1, Meig1, Melk, Mep1a,
Mip, Mrpl44, Msc, Mstn, Mybph, Myh3, Myo1h, Nectin1, Nipbl, Nkain2, Nlrp4e, Npbwr1, Nppc, Ntsr1, Nudt14, Nup43, Ocrl, Otoa, Otol1, Otulinl, Pak3, Pard3b, Pcdhb14, Pcsk9, Pde3b,
Pibf1, PIH1D3, Pik3ap1, Pim2, Pkig, Plcz1, Ccn3, Plxnd1, Podnl1, Poglut2, Pold4, Ppm1g, Ppm1j, Ppp1r7, Ppp6c, Prdm10, Prelid2, Prkcq, Prpf39, Prph, Prr23a1, Prss38, Ptges3l, Pth2r, Ptpn6,
Ptprg, Ptx3, Pxn, Qtrt1, Rab23, Rab43, Ralgps2, Dsc1, Rcc1l, Rcvrn, Rfx3, Rgs3, Rhbdf1, Rhoj, Rnf130, Rnpepl1, Rpl3l, Rrp12, Ryk, Saa1, Samd4b, Sbsn, Sec16a, Sec22a, Sele,
Sf3a1, Sh3kbp1, Six1, Slc16a14, Slc17a4, Slc19a2, Slc25a22, Slc25a35, Slc25a43, Slc26a8, Slc27a5, Slc2a10, Slc2a3, Slc34a2, Slc35a4, Slc44a3, Lat2, Slc9a4, Slitrk5, Smoc1, Smpd4, Sox6, Sp7, Ssh1, Sstr1,
Stn1, Stx11, Sun5, Tarm1, Tbx20, Tbx3, Tcf23, TCTE3, Tecpr2, Tek, Tfdp1, Tfpt, Thra, Tinag, Tll2, Tmem154, Tmem247, Tmlhe, Tnfaip3, Togaram2, Top3a, Tpd52l1, Tpp1, Trarg1, Trhr,
Trim45, Trim56, Trmt5, Trub1, Twist2, Txk, Ubiad1, Ucma, Uimc1, Usp10, Vil1, Wdr18, Wrap53, Xrcc6, Yeats2, Ypel1, Zbtb10, Zc3h12a, Zdhhc1, Zfp346, Zfp697, Zfp92, ZNF226, ZNF280B, ZNF502,
ZNF665

Down-regulated or lower (300):
A4galt, Aatk, Abcc2, Acadl, Acbd3, Ankrd24, Ankrd34b, Antkmt, Anxa5, Arhgef10, Arhgef10l, Arhgef40, Arrdc5, Aspa, Atp1b3, Atp6v1g1, Awat2, B3galt5, Bbc3, Bcat1, Bcl6b, C14ORF93, C16ORF13, C1galt1c1, C1ql4,
Ca2, Cabyr, Cacna2d2, Carmil1, Ccdc61, Cct8, Cd55, Cd82, Cdc37l1, Cebpg, Cenpf, Cenpo, Cep120, Cep43, Cfh, Chat, Chchd10, Chchd3, Chpf, Ciz1, CLCA4, Cldn11, Cldn12, Cldn22, Cldn7,
Clec14a, Clec5a, Clic4, Cmc1, Cntn2, Col11a2, Col15a1, Copa, Cox7b, Coxfa4l2, Cp, Cpeb2, Cpeb3, Cpxm1, Crbn, Cryab, Cryba2, Csf1, Csrp1, Ctnna1, Cyb5d1, Cyp27a1, Ddr1, Ddx52, Dennd4b,
Deptor, Dlat, Dlec1, Dmap1, Dnajc11, Dnajc5b, Dnmt3b, Dock11, Dpep2, Dscc1, Dtd1, Dtl, Edil3, Enpp2, Enpp4, Eogt, Ephb1, Esam, Esrrg, Evi2a, Ezh2, Ezr, Fads6, Fam169a, Fam184a,
Fan1, Fbxo3, Fbxo33, Fgf18, Fndc5, Fnta, Foxj1, Frs3, Fsd1, Gab1, Gadd45b, Gatm, Gbe1, Ghitm, Glp1r, Glra1, Gltp, Gnb3, Golgb1, Gp2, Gpr139, Gpr37l1, Gramd2b, Grm6, Gsn,
Gys2, H1f6, Hadha, Hadhb, Hapln2, Hapln4, Hcn3, Hdx, Hepacam, Hipk2, Hivep1, Hormad1, Hoxa5, Hspa13, Hspg2, Iah1, Idh1, Idh2, Il1b, Il6st, Immp2l, Ing1, Inpp5a, Itgb1, Itm2a,
Kank1, Kcnip4, Kcnj10, Kif13a, Kif5a, Klk6, Lpar1, Lpar6, Lpo, Lrrtm2, Lynx1, Map2k6, Ebf3, Mcam, Mcm8, Metrn, Mobp, Mog, Mrps15, Mag, Mtss1, Myo10, Nbas, Nde1, Ndrg1,
Ndufab1, Neurl2, Nipal4, Noxa1, Nr1d2, Nrbp1, Nrip2, Nsun3, Ntn4, Nudcd1, Nudt4, Nus1, Onecut1, Opalin, Or51e1, Or52b4, Or52l1, Or6f1, Or8i2, P2rx5, P2rx6, Pacs2, Paqr6, Paqr7, Pcbd1,
Pcgf2, Pex13, Pgap6, Phactr4, Pigt, Pkn3, Pla2g12a, Plaat1, Plcb4, Pld5, Plekhh1, Plp2, Ppie, Ppp1r14a, Ppp2r3a, Pramel13, Mbp, Prom1, Prpsap2, Prss41, Psat1, Ptprm, Ptprt, Tns1, Qdpr,
Rab31, Rab37, Rbm27, Rbms1, Rassf4, Rnf13, Rspo1, Scaf11, Scarb2, Scn1a, Scn4b, Scnm1, Scrn2, Selenop, Sema7a, Septin4, Septin7, SERPINB1, Setbp1, Aig1, Shd, SIAH1, Sit1, Slc12a2, Slc15a4,
Slc25a15, Slc27a4, Slc28a3, Slc38a2, Slc5a12, Smarcd2, Snrpd1, Snx14, Sorbs3, Sparc, Spast, Srebf1, Stard5, Stk33, Suclg1, Syt3, Tcirg1, Thy1, Tirap, Tmbim4, Tmem126b, Tmprss3, Tmt1a, Tmtc4, Tmx3,
Tnnt1, Tpra1, Trim50, TRIM6-TRIM34, Tsc22d3, Tspan2, Tstd2, Ttc7, Ttyh2, Ube2j1, Ube2u, Ubxn7, Uckl1, Ugt8a, Uqcr10, Urod, Vwf, Wnt6, Zan, Zfhx3, Zfhx4, Zfp30, Zmym5, ZNF251, Zpbp
